Disease: Immunodeficiency due to Defect in MAPBP-Interacting Protein
Species: Homo sapiens
Database: Rat Genome Database disease ontology annotations
Identifier: DOID:9003777
Synonyms: LAMTOR2-RELATED CONDITION; PRIMARY IMMUNODEFICIENCY SYNDROME DUE TO P14 DEFICIENCY
Parent terms: is a primary immunodeficiency disease
Evidence codes: EXP inferred from experiment; IAGP association of genotype and phenotype

Genes annotated directly (1):
- LAMTOR2 (late endosomal/lysosomal adaptor, MAPK and MTOR activator 2): EXP from CTD; IAGP from OMIM; IAGP from ClinVar PMID:17195838; 2 more
